Organism: Homo sapiens
Source: ChEA3 tissue library, lymphatic
Content: genes co-expressed with the factor in samples of this tissue

Co-expressed genes (300):
GNAS, SYNPO, FGFR1, ATP1B3, LRFN5, EDNRA, LVRN, CHAMP1, SGCG, PPRC1, GFRA3, XPO7, FOSL1, SH3GLB1, ANTXR1, DVL3, SGCD, IGF2, POGLUT3, BCL2L2, FSTL1, OLFML3, KIRREL1, MAMLD1, SPARC,
ZNF385A, SH3PXD2B, GIT1, PLAU, HOXA5, SPRY4, ESAM, SEMA6D, PMP22, SKI, COL6A1, AHCYL1, KITLG, NKAIN1, ARHGEF15, HRH1, TPBG, SSTR1, OLFML1, FZD1, ADGRA2, FOXF1, EGR3, SEC63, CD248,
SLC7A1, LARP1, SSC5D, PEA15, PLAT, SHISAL1, ZNF532, AC013461.1, MARVELD1, LTBP4, CILP, PCOLCE2, SCHIP1, GLI3, GNB1, SRPX, MEDAG, CD34, ADCYAP1R1, GTPBP2, CELA3B, GPR4, SRF, SV2B, CCBE1,
CCN1, FERMT2, SH3PXD2A, RAB7B, RAC1, JAM2, EPB41L2, CX3CL1, B4GALT5, PDLIM1, ZC3H7A, TRIB1, PPP2CB, SLIT3, PARVA, SPRED1, UBE2H, TMEM47, ADAMTS7, MEF2A, CERCAM, SYTL4, TSHZ2, LAMP1, SGCB,
CDC42EP2, MED14, PDLIM4, HMGA1, LAPTM4A, EMP1, CSNK1E, PPARD, COL5A1, KANK2, PLAAT5, NACAD, TNPO2, TIMP2, SLC43A3, DZIP1, NID2, PPP1R13B, SOX7, MN1, PTPN12, C10orf55, DHX33, YBX3, TWIST2,
C1QTNF1, SCARA3, RND3, RIPOR3, NFE2L1, ZFAND3, KCTD16, IQCK, ATP2A2, ABL1, SRL, CCDC8, CLIC4, CFTR, RASAL2, PAPPA, NYNRIN, BCAM, CHSY1, SFRP1, KCNT2, COL6A2, ITIH5, CD300LG, DAB2IP,
ADCY5, SNAI1, NFIX, BMP5, B4GALT2, TEAD1, ARPIN, OGN, ADAMTS3, DACT1, PHF13, FBLN2, GPNMB, C11orf91, ELN, KMT5A, SPSB1, EIF4G3, CARM1, HAS1, YWHAH, PALMD, SOBP, PNLIPRP1, GABBR1,
WLS, SNX9, DPF1, BMERB1, LIMA1, PNMA2, APOD, MYC, SORBS1, PRRC2A, RGMA, HMGN1P3, RPL35P2, ZYX, ECE1, LRCH1, KHSRP, ANGPTL2, PGM5P4, LOX, COL16A1, SPARCL1, PLPP3, NCOR2, CLIP1,
YWHAG, PRKAA2, POPDC1, LHFPL6, TMEM165, EMCN, ZSCAN4, TRAK2, IGDCC4, TNMD, NR4A3, USP12, SHISA7, SLC66A1LP, CCDC80, PTGS2, BOC, MFAP5, ANK2, MCMBP, ATP1B2, SLAIN2, CHST10, MYOCD, TNFAIP6,
MMP2, TFDP1, AFAP1, RPS24P8, KCNH2, PDGFRB, C5orf24, MAGEL2, PROCR, RRAGC, ADAMTS4, ARHGAP23, SELE, CLN6, SRSF4, IPO5, CABCOCO1, RP11-314N13.10, CORO1C, TLNRD1, FIBCD1, PRRX2, PHLDB1, ID4, PHLDB2,
AQP7, SST, MSRB3, SNAI2, PNN, HAS2, DIRAS3, PPP1CC, EPN2, CXCL14, NFE2L2, BACH1, AC008522.1, LRRC17, IFNGR2, CCDC68, REV1, CYB5D1, THBD, COL14A1, DLC1, DDX42, PEAR1, FBLIM1, RHOQ,
LRRC4B, EGR1, AVPR1A, YTHDF1, LONRF1, HTRA3, AQP1, IL17RD, SFRP5, PNO1, FMNL2, STC1, TIMP4, DMWD, SPTA1, STC2, PDZRN3, ANKRD13B, DDR2, CAPNS1, PDLIM7, PGRMC2, STX12, RTN4, GPC6

Transcription factor: PLAGL1 (PLAG1 like zinc finger 1)
